# POLATUZUMAB VEDOTIN

Organism: Homo sapiens
Source: Harmonizome dataset DGIdb Drug Targets 2026
Set type: drug
Association: protein-drug associations by data aggregation and curation
Measurement: association by data aggregation

Genes (19):
- CD79B (CD79b molecule)
- BCL6 (BCL6 transcription repressor)
- MYC (MYC proto-oncogene, bHLH transcription factor)
- BCL2 (BCL2 apoptosis regulator)
- TUBA1B (tubulin alpha 1b)
- TUBA4A (tubulin alpha 4a)
- TUBB2B (tubulin beta 2B class IIb)
- TUBA3E (tubulin alpha 3e)
- TUBA3C (tubulin alpha 3c)
- TUBB4A (tubulin beta 4A class IVa)
- TUBA1C (tubulin alpha 1c)
- TUBB3 (tubulin beta 3 class III)
- TUBB6 (tubulin beta 6 class V)
- TUBB8 (tubulin beta 8 class VIII)
- TUBB4B (tubulin beta 4B class IVb)
- TUBA1A (tubulin alpha 1a)
- TUBB2A (tubulin beta 2A class IIa)
- TUBB1 (tubulin beta 1 class VI)
- TUBB (tubulin beta class I)

Link: https://dgidb.org/results?searchType=drug&searchTerms=POLATUZUMAB VEDOTIN
